epoxide hydrolase activity
Homo sapiens, Gene Ontology annotations

Catalysis of the reaction: an epoxide + H2O = an ethanediol.

Identifier: GO:0004301
Parent terms: is a ether hydrolase activity
Child terms with annotated genes: phenanthrene-epoxide hydrolase activity (1); cis-stilbene-oxide hydrolase activity (1); hepoxilin-epoxide hydrolase activity (1)
Aspect: molecular function
Evidence codes: EXP inferred from experiment; IBA biological aspect of ancestor; IDA direct assay; IEA electronic annotation; IMP mutant phenotype; NAS non-traceable author statement; TAS traceable author statement

Genes annotated directly (6):
- EPHX2 (epoxide hydrolase 2): enables, IDA PMID:10862610; EXP PMID:12574510; EXP PMID:12869654; IDA PMID:21217101; 5 more
- EPHX3 (epoxide hydrolase 3): enables, IMP PMID:22798687; IEA
- EPHX4 (epoxide hydrolase 4): enables, IEA
- RNPEP (arginyl aminopeptidase): enables, NAS PMID:12119107
- LTA4H (leukotriene A4 hydrolase): enables, TAS PMID:11154734; IMP PMID:11675384; IDA PMID:15078870; IBA
- EPHX1 (epoxide hydrolase 1): enables, IDA PMID:22798687; IDA PMID:24958911; TAS PMID:7516776; IBA; 1 more

Further genes annotated to more specific terms (2):
AKR7A2 ALOX12
